# high-affinity D-glucose:proton symporter activity

Organism: Aspergillus nidulans FGSC A4
Source: Gene Ontology annotations
Aspect: molecular function
Evidence codes: IDA direct assay; IMP mutant phenotype

Enables the transfer of a solute or solutes from one side of a membrane to the other according to the reaction: glucose + H+ = glucose + H+. This activity is constitutive and therefore always present, regardless of demand. Symporter activity enables the active transport of a solute across a membrane by a mechanism whereby two or more species are transported together in the same direction in a tightly coupled process not directly linked to a form of energy other than chemiosmotic energy. In high-affinity transport the transporter is able to bind the solute even if it is only present at very low concentrations.

Genes annotated directly (2):
- ANIA_08737 (glucose transporter mstA): enables, IDA PMID:24751997; IMP PMID:24751997
- ANIA_06669 (glucose sensor mstC): enables, IDA PMID:24751997; IMP PMID:24751997

Identifier: GO:0005358
Synonyms: high-affinity glucose:proton symporter activity; high-affinity hydrogen:glucose symporter activity
Parent terms: is a D-glucose:proton symporter activity
